Kinase: DDR2 (discoidin domain receptor tyrosine kinase 2)
Species: Homo sapiens
Database: KEA3, Cheng.PPI library
Content: binding partners compiled by Cheng and colleagues

Interacting proteins (5):
COL11A2, COL1A1, COL3A1, SHC1, SRC
